# narcolepsy

Organism: Mus musculus
Source: Rat Genome Database disease ontology annotations
Evidence codes: IAGP association of genotype and phenotype; ISO sequence orthology

A sleep disorder that involves an excessive urge to sleep at inappropriate times, such as while at work.

Genes annotated directly (15):
- Cd40lg (CD40 ligand): ISO PMID:21669245
- Chkb (choline kinase beta): ISO from CTD PMID:18820697 | susceptibility, ISO PMID:18820697
- Chrna3 (cholinergic receptor, nicotinic, alpha polypeptide 3): ISO from ClinVar PMID:25741868
- Cpt1b (carnitine palmitoyltransferase 1b, muscle): ISO from CTD PMID:18820697
- Ctsa (cathepsin A): ISO from ClinVar PMID:25741868
- H2-Ab1 (histocompatibility 2, class II antigen A, beta 1): ISO from CTD PMID:20711174
- H2-Eb1 (histocompatibility 2, class II antigen E beta): ISO from CTD PMID:20711174 | susceptibility, ISO PMID:11179016
- Hcrt (hypocretin): IAGP from MouseDO
- Hcrtr2 (hypocretin (orexin) receptor 2): IAGP from MouseDO; ISO from CTD PMID:17521418
- Mog (myelin oligodendrocyte glycoprotein): ISO from CTD
- Penk (preproenkephalin): ISO from CTD PMID:17521418
- Rps6ka3 (ribosomal protein S6 kinase A3): ISO from ClinVar
- Socs2 (suppressor of cytokine signaling 2): ISO from CTD PMID:17521418
- Tac1 (tachykinin 1): ISO from CTD PMID:17521418
- Trh (thyrotropin releasing hormone): ISO from CTD PMID:2845442

Shown not to apply (1):
- Hcrt : no association, ISO PMID:11723284

Further genes annotated to more specific terms (6):
- Atxn3 (ataxin 3)
- Dnmt1 (DNA methyltransferase 1)
- Eif3g (eukaryotic translation initiation factor 3, subunit G)
- H2-Aa (histocompatibility 2, class II antigen A, alpha)
- Npc1 (NPC intracellular cholesterol transporter 1)
- Smc1a (structural maintenance of chromosomes 1A)

Identifier: DOID:8986
Synonyms: Gelineau's Syndrome; Gelineau's syndromes; Gelineau Syndrome; Narcoleptic Syndrome; Narcoleptic Syndromes; paroxysmal sleep
Parent terms: is a recurrent hypersomnia
Child terms with annotated genes: autosomal dominant cerebellar ataxia, deafness and narcolepsy (1); Cataplexy (7); Narcolepsy 1 (2); Cataplexy and Narcolepsy (2); Narcolepsy 7 (1)
